Disease: Adams-Oliver syndrome
Species: Xenopus tropicalis
Database: Alliance of Genome Resources disease annotations
Description: A syndrome characterized by defects of the scalp (aplasia cutis congenita), abnormalities of the fingers, toes, arms and legs.
Identifier: DOID:0060227
Synonyms: absence defect of limbs, scalp, and skull; AOS; aplasia cutis congenita, congenital heart defect, and frontonasal cysts; aplasia cutis congenita with terminal transverse limb defects; aplasia cutis of the scalp; congenital defect of skull and scalp
Parent terms: is a ectodermal dysplasia; is a syndrome; is a scalp dermatosis; is a Congenital Limb Deformities
Child terms with annotated genes: Adams-Oliver syndrome 3 (1)
Evidence codes: IEA electronic annotation

Associated genes (6):
- arhgap31 (Rho GTPase activating protein 31): implicated via orthology, IEA based on ARHGAP31 (Hsa)
- dll4 (delta-like 4): implicated via orthology, IEA based on DLL4 (Hsa), Dll4 (Mmu)
- dock6 (dedicator of cytokinesis 6): implicated via orthology, IEA based on DOCK6 (Hsa)
- eogt (EGF domain-specific O-linked N-acetylglucosamine (GlcNAc) transferase): implicated via orthology, IEA based on EOGT (Hsa)
- notch1 (notch 1 receptor): implicated via orthology, IEA based on NOTCH1 (Hsa)
- rbpj (recombination signal binding protein for immunoglobulin kappa J region): implicated via orthology, IEA based on Su(H) (Dme)
